Gene list: ONS-76
Species: Homo sapiens
Database: Enrichr library DepMap CRISPR GeneDependency CellLines 2023
Set type: genes whose CRISPR knockout reduces the fitness of a cancer cell line
Resource: https://depmap.org/

Genes (428):
PRCC, UNC50, TSFM, KRT83, ABCB10, TCF7, ESRRA, EFR3A, ARHGAP11A, MDM2, NAF1, CDIN1, CDK6, MIIP, YBX3, PRRC2A, SLC3A2, NFIB, COG4, HOXB3, FAM120A, TP63, PLEKHM1, TSEN34, TBC1D28,
DET1, LAGE3, STX4, RAB1A, TEN1, NXT1, AURKAIP1, PTGES3, H2AC8, CENPP, ZNF91, SMS, HOXD13, SPICE1, WDR48, RPUSD2, FBXL6, INTS10, PFAS, AASDHPPT, HSD3B1, EIF5AL1, COXFA4, TAF13, FAAP100,
JMJD6, RHPN1, LEMD3, KIAA1143, CPNE7, JADE2, ATP5MC1, DIP2B, TUBG2, NR2C2AP, XAGE3, RANBP3, RNF40, SLC25A5, PTK2, NSMCE1, FFAR2, CHTF8, EIF4H, ADH5, MIX23, ZNF217, UBIAD1, POLR1G, GFM1,
VPS45, TEKT4, ISYNA1, CYP4F11, BIRC6, NDUFB4, TNPO1, VPS52, INTS15, SETDB1, NDUFV1, ZNF593, LIG3, SLX4, CA5A, ATP5PO, UBE2S, CUL2, AKR7A3, RCN1, TMX2, NUTM2A, TWNK, RPP25L, SIX1,
PPP2R2A, CLTCL1, BAP1, TFAP4, NPEPPS, CNOT9, TMEM167A, KDM8, DVL1, SAMD4B, THAP5, MRPS25, CD276, GGTLC1, NUPR2, INTS14, OR6C6, ATXN7L3, P3H4, NDUFA13, MRPL23, GOLGA8N, MRPS9, LMNA, ERCC4,
KAT7, CEP135, FAM50A, IFITM2, ZNF322, HMGN1, KRTAP4-8, UQCR11, PRORP, COMT, RFC1, TSHB, USP19, AMY2A, SLC4A7, CWF19L1, ZNG1A, KLF5, MRE11, UFL1, RBM10, SLC39A10, VOPP1, SOX2, SEPSECS,
DPY30, GPATCH1, CUL4B, SLC25A25, CFAP410, SCYL1, GLMN, SYNCRIP, KMT2B, HSD17B12, CCDC6, GCN1, CIRSR, WWTR1, DPH6, PSMG1, VTI1B, AQP12B, HAPLN2, SRRD, ATXN10, ATP5MG, FAAP20, EMC1, PRDM10,
MRPS27, CSH2, SLC6A6, KIF6, TP73, SREBF1, OR10H1, KATNB1, CEP152, LRRC37A3, CCND3, EPC1, KLF16, PRKRIP1, KCNC4, GABPB2, ANKRD52, WARS2, H3-4, MAPK14, COP1, OGFR, TIMM8A, LRRC75A, LLPH,
CYP27B1, SLC7A1, UBE2H, ARHGEF7, KRTAP4-9, AIFM1, HIKESHI, TSLIG3B, MEN1, ANAPC13, KRTAP10-9, XRCC2, OLFML3, GSTM2, CNPY4, EED, TACC3, RHOF, GAGE12H, GMFG, FOXC2, AXIN1, UAP1, RELA, SSX5,
OR4N2, EPN3, FAM219A, ABHD17A, SIGLEC11, CNBP, TCERG1, CS, CTDNEP1, DNAJB6, NRAS, H1-2, OR8I2, GNL1, ADAT3, GLRX5, EEFSEC, PSTK, AQP7, RNASE3, RIN1, STAG2, EIF3L, TSC22D2, EIF3K,
QRICH1, FBLIM1, HSPA14, ZFP36L2, C1orf56, CCNB1IP1, UFM1, LCMT2, LMNB1, SLC2A1, UBA5, DNAAF5, MAP2K3, UBA6, RAF1, NEUROG3, MORF4L1, GOLGA6B, WRAP73, ZW10, RNF123, TMEM240, ARHGEF1, RARS2, PGLS,
KIF14, STX10, SINHCAF, ADSS2, TAFAZZIN, VGLL2, DRG2, PTAR1, ZACN, CD2BP2, RABL2A, CARM1, NEK1, LGALS9B, IDH3A, SLC7A5, HNRNPA1, CCDC12, DUXA, NKAPD1, GMNN, RCOR2, DOLK, UBAP2L, FAM229A,
CAB39, POLG2, BRCA2, DDA1, TNFRSF8, GPI, SPAG5, CLK2, FKBP4, TMSB10, CST3, SLC25A10, AP3S1, YME1L1, ACSL3, ENO1, OR4C46, DNAJC30, HEXIM1, VPS54, HNRNPA1L2, RAB10, CCDC137, RAB42, PRDX2,
ARHGEF5, HSD17B10, PCM1, MRPL40, LRRC37A2, SMIM3, VMA21, MED24, CAD, CMIP, TPRKB, XYLT2, PHF12, MED15, OR2T2, STAT5A, RCE1, CIART, DUSP3, CTC1, RPIA, CNOT2, RCC1L, TUBE1, SOWAHC,
LST1, TNNT2, SOX9, SHOC2, AP1G1, PPP1R1A, KRTCAP2, ATP5ME, RPUSD4, MRPS30, ANKRD11, SLC25A42, HSF1, MICOS10, RNF168, ARPP19, CTAGE9, HAPSTR1, ZNF658, MT1G, MIPEP, MRPS17, PITRM1, ELOF1, NONO,
TKT, COA5, FAF2, UMPS, WDR83OS, UBE2V1, MAPK1, ZFAND5, QRSL1, CYB561, PSME3, RRP36, METTL15, FOXK1, TBC1D10C, CYC1, PPA2, ILRUN, DNAJA1, FKBP1A, MRPS6, KIFBP, HOXC9, RAB18, KIF18B,
UBE2O, MRPL3, FOSL1, KRTAP4-3, RABIF, PCNX3, SCAF1, SLC25A38, NUDT16L1, MIOS, PDZD4, MAFK, LSM12, NDE1, MRPS18B, FOXA2, PPM1D, RNASEH2C, SHFL, PDE4A, MRPL16, PIK3R4, RNASEH2A, ISCA1, H2AC25,
MT2A, ARL10, FOXO3
